ciliary neurotrophic factor-mediated signaling pathway
Rattus norvegicus, Gene Ontology annotations

The series of molecular signals initiated by the binding of a ciliary neurotrophic factor (CNTF) to its receptor on the surface of a target cell, and ending with the regulation of a downstream cellular process, e.g. transcription.

Identifier: GO:0070120
Synonyms: ciliary neurotrophic factor-mediated signalling pathway; CNTF-mediated signaling pathway
Parent terms: is a cytokine-mediated signaling pathway
Aspect: biological process
Evidence codes: IBA biological aspect of ancestor; IEA electronic annotation; ISO sequence orthology; ISS sequence or structural similarity

Genes annotated directly (8):
- Cntf (ciliary neurotrophic factor): involved in, IEA; ISS; IBA; ISO
- Cntfr (ciliary neurotrophic factor receptor): acts upstream of or within, ISO | involved in, IBA; ISO
- Il6r (interleukin 6 receptor): involved in, ISO
- Il6st (interleukin 6 cytokine family signal transducer): involved in, ISO
- Jak1 (Janus kinase 1): involved in, IEA; ISO
- Jak2 (Janus kinase 2): involved in, IEA; ISO
- Lifr (LIF receptor subunit alpha): involved in, ISO
- Stat3 (signal transducer and activator of transcription 3): involved in, IEA; ISO
